abnormality of the humeroradial joint
Homo sapiens, Harmonizome dataset HPO Gene-Disease Associations

Link: http://compbio.charite.de/hpoweb/showterm?id=HP:0100744
Set type: phenotype
Association: gene-phenotype associations by mapping disease genes to disease phenotypes
Measurement: association by data aggregation

Genes (28):
- ASXL1 (ASXL transcriptional regulator 1)
- ATR (ATR checkpoint kinase)
- B3GALT6 (beta-1,3-galactosyltransferase 6)
- CD96 (CD96 molecule)
- CHRNG (cholinergic receptor nicotinic gamma subunit)
- COL27A1 (collagen type XXVII alpha 1 chain)
- CREBBP (CREB binding lysine acetyltransferase)
- CYP26B1 (cytochrome P450 family 26 subfamily B member 1)
- ERCC1 (ERCC excision repair 1, endonuclease non-catalytic subunit)
- FGF9 (fibroblast growth factor 9)
- FGFR1 (fibroblast growth factor receptor 1)
- FGFR2 (fibroblast growth factor receptor 2)
- FLNA (filamin A)
- GDF5 (growth differentiation factor 5)
- GPC6 (glypican 6)
- GSC (goosecoid homeobox)
- IFITM5 (interferon induced transmembrane protein 5)
- KIF22 (kinesin family member 22)
- NIPBL (NIPBL cohesin loading factor)
- NOG (noggin)
- NOTCH2 (notch receptor 2)
- POR (cytochrome p450 oxidoreductase)
- PRKAR1A (protein kinase cAMP-dependent type I regulatory subunit alpha)
- PTDSS1 (phosphatidylserine synthase 1)
- SCARF2 (scavenger receptor class F member 2)
- SKI (SKI proto-oncogene)
- TBX15 (T-box transcription factor 15)
- WNT7A (Wnt family member 7A)
